ganglioside metabolic process
Homo sapiens, Harmonizome dataset GO Biological Process Annotations 2023

The chemical reactions and pathways involving ceramide oligosaccharides carrying in addition to other sugar residues, one or more sialic acid residues. (Gene Ontology, GO_0001573)

Link: http://amigo.geneontology.org/amigo/term/GO_0001573
Set type: biological process
Association: gene-biological process associations from curated gene annotations
Measurement: association by literature curation

Genes (20):
ABCA2, B3GALT4, B4GALNT1, CLN6, GM2A, HEXA, HEXB, NEU1, NEU2, NEU3, NEU4, ST3GAL5, ST6GALNAC3, ST6GALNAC4, ST6GALNAC5, ST6GALNAC6, ST8SIA2, ST8SIA3, ST8SIA4, ST8SIA6
